PMC9327741-Table 1.xlsx-Table S5 DOWN By IL-6-Unnamed 4
Homo sapiens, Enrichr library Rummagene signatures

Study: PMC9327741
Set type: gene sets mined from supplementary tables of open-access papers
Resource: https://rummagene.com/

Labelled down (65):
- SYTL3 (synaptotagmin like 3)
- MYPOP (Myb related transcription factor, partner of profilin)
- CFAP210 (cilia and flagella associated protein 210)
- SLC25A23 (solute carrier family 25 member 23)
- KRT73 (keratin 73)
- HVCN1 (hydrogen voltage gated channel 1)
- SLC15A3 (solute carrier family 15 member 3)
- CHD3 (chromodomain helicase DNA binding protein 3)
- SH3KBP1 (SH3 domain containing kinase binding protein 1)
- HEG1 (heart development protein with EGF like domains 1)
- RXRA (retinoid X receptor alpha)
- TNFRSF1B (TNF receptor superfamily member 1B)
- GNA11 (G protein subunit alpha 11)
- ARG2 (arginase 2)
- SLC35G4 (solute carrier family 35 member G4)
- TMEM106A (transmembrane protein 106A)
- FCER1G (Fc epsilon receptor Ig)
- TPP1 (tripeptidyl peptidase 1)
- PER1 (period circadian regulator 1)
- LYST (lysosomal trafficking regulator)
- TBL1Y (transducin beta like 1 Y-linked)
- GABARAPL1 (GABA type A receptor associated protein like 1)
- ZNF704 (zinc finger protein 704)
- SALL2 (spalt like transcription factor 2)
- CCDC57 (coiled-coil domain containing 57)
- MPP7 (MAGUK p55 scaffold protein 7)
- KCNMB4 (potassium calcium-activated channel subfamily M regulatory beta subunit 4)
- DPEP2 (dipeptidase 2)
- EPHX2 (epoxide hydrolase 2)
- SRGAP2 (SLIT-ROBO Rho GTPase activating protein 2)
- GLIPR2 (GLI pathogenesis related 2)
- BTBD9 (BTB domain containing 9)
- PGM2L1 (phosphoglucomutase 2 like 1)
- FMNL1 (formin like 1)
- PLEC (plectin)
- ACTN1 (actinin alpha 1)
- ANKRD44 (ankyrin repeat domain 44)
- IRS2 (insulin receptor substrate 2)
- UTRN (utrophin)
- RAB8B (RAB8B, member RAS oncogene family)
- JAML (junction adhesion molecule like)
- NKD1 (NKD inhibitor of Wnt signaling pathway 1)
- SLC35G6 (solute carrier family 35 member G6)
- SYAP1 (synapse associated protein 1)
- TGFBR3 (transforming growth factor beta receptor 3)
- SYCP2 (synaptonemal complex protein 2)
- FBF1 (Fas binding factor 1)
- CTDSP1 (CTD small phosphatase 1)
- REL (REL proto-oncogene, NF-kB subunit)
- FXYD7 (FXYD domain containing ion transport regulator 7)
- TMBIM1 (transmembrane BAX inhibitor motif containing 1)
- SLC35G5 (solute carrier family 35 member G5)
- SLC35G3 (solute carrier family 35 member G3)
- TBL1X (transducin beta like 1 X-linked)
- IGFLR1 (IGF like family receptor 1)
- ATXN7L1 (ataxin 7 like 1)
- TMEM81 (transmembrane protein 81)
- TNFAIP3 (TNF alpha induced protein 3)
- NCOA2 (nuclear receptor coactivator 2)
- SKAP1 (src kinase associated phosphoprotein 1)
- PLAUR (plasminogen activator, urokinase receptor)
- ITGB7 (integrin subunit beta 7)
- SPTBN1 (spectrin beta, non-erythrocytic 1)
- TCEAL9 (transcription elongation factor A like 9)
- GABARAPL3 (GABA type A receptor associated protein like 3 (pseudogene))
